Organism: Homo sapiens
Source: ChEA3 tissue library, lymphatic
Content: genes co-expressed with the factor in samples of this tissue

Co-expressed genes (300):
FKBP8, CLTB, UBXN6, GUK1, CTB-50L17.10, CCDC124, TLE5, RUSF1, HCFC1R1, TIMM44, PPP1R12C, GPX4, SHARPIN, DMPK, PTOV1, MANBAL, NELFB, AAMP, IL17RC, SLC2A4RG, ZFYVE21, TRIP6, ECSIT, ZNF513, FXR2,
UBE2J2, CRIP2, GNB2, PABPN1, INO80B, KIF7, SAT2, CTSF, CCDC61, TRIP10, MAP3K11, DLST, NTHL1, ANXA11, BAP1, ZNF653, PRDX5, ALKBH2, SGTA, UBAC1, ACADVL, TBX15, FUBP3, ZNF428, PES1,
FAM229B, CCDC9, HYI, MTFR1L, ANKRD29, INO80E, ZNF444, GET3, SCNN1D, PACSIN3, RABAC1, TRIM28, NFATC4, LZTR1, ZNF692, DAZAP1, C1orf54, ATN1, LGI4, U2AF2, ZDHHC7, DUS3L, TBC1D9B, UBE2M, RP11-343C2.11,
CLASRP, TUFM, TCEAL9, MAPRE3, PKIG, TRAPPC2L, FAM50A, PRMT1, PCDHGC3, PMM1, PCSK4, COX7A1, RAB11FIP3, XAB2, DBNDD2, POLRMT, PGLS, RAB2A, FKBP7, ADH5, UROD, PAIP1, SNCG, TSR3, KAT2A,
RING1, TOP1MT, QARS, IPO13, RARRES2, SH3GLB2, CYTH2, NME4, PRRT1, TMEM219, TUT1, SNRPD2, DDX54, CLU, MEIS3, SERPINF1, STX4, ZNF219, ZNF768, DUS1L, DHX38, TMEM129, CAP2, STUB1, HRAS,
ROBO3, DDRGK1, GGT5, AIMP1, FAM149A, ME3, HTRA1, AP2M1, HMGN5, ADAMTSL5, PDLIM7, NDUFS5, C11orf68, CNOT12, COG4, NENF, LDLRAD2, ZDHHC1, PKDCC, MCF2L, GTF2F1, MIR1199, SNRNP70, KCNQ4, SLC4A3,
PSD, VAT1, ZNF517, CC2D1A, EVI5L, DVL1, RNF130, PCGF2, TRIR, MAOB, STX10, PLCG1, ATP5ME, NUPR1, CHMP4B, RFNG, MAP2K2, NHERF2, B4GAT1, HSPBP1, LSM14B, CCAR2, MYOZ1, PHYHD1, BAD,
EIF2D, MTIF3, RNF220, MFSD12, CPSF4, IRX6, CAMLG, FIS1, THOP1, RRAS, ECI1, NDUFA13, PPP4C, QTRT1, GHDC, ZNF467, IFFO1, TM9SF3, ITGA7, SH3BP5L, PYCR2, STK25, ZNF251, TMEM255A, EBF4,
KLHL13, EGFL8, CTIF, NAT9, FAAP20, MAP7D1, P3H3, ATAD3A, CRACR2B, SCRIB, AKAP8L, PRSS36, MPP2, RNPEP, SURF1, PYGB, RAB11B, CKB, ISYNA1, PCYT2, TSC2, IFT140, FAM13C, HAGHL, RAD23A,
RNF215, SLC27A3, RCAN2, ZFPL1, HDDC2, PCBP4, FAM219A, ENTPD2, ACAD11, PLEKHA4, DDX23, RPL29, TAOK2, CTDSP1, CTHRC1, MBD3, ADAM33, COX7A2, RRBP1, DDAH2, AKR7A2, MLLT1, ENTR1, CD81, NDUFV1,
COL6A2, PTPRA, CAVIN3, SH3GL1P3, IFT27, SUGP1, EFEMP2, TRAP1, ULK3, SLC25A4, PPP1R14A, SMYD5, TGFB1I1, CDC16, AUP1, RRP36, OLFM2, PTGES2, NFKBIL1, SLC35D2, SDC2, TIMM13, ATAD3B, TRMT1, RBM42,
TPM2, C1QTNF4, MLST8, TRDN, SEPTIN5, DCTN2, TCEA2, MTA2, EPN1, HOXC6, TAF6L, BDH2, TRPM4, RAB34, MTMR9LP, PRCC, PPAN, PMVK, PTS, PPFIA3, ARFIP2, C1QBP, HFM1, GPSM1, RNF187

Transcription factor: HMG20B (high mobility group 20B)
